# glycosylphosphatidylinositol-mannosyltransferase I complex (GO:1990529)

Organism: Mus musculus
Source: miEAA, GO Annotations indirect mature

microRNAs (5):
mmu-miR-1195, mmu-miR-26a-5p, mmu-miR-3089-5p, mmu-miR-1962, mmu-miR-485-5p
